Organism: Homo sapiens
Source: Probes & Drugs

Targets (4):
- SCN5A (sodium voltage-gated channel alpha subunit 5): biochemical pActivity 4.78
- KCND2 (potassium voltage-gated channel subfamily D member 2): biochemical pActivity 5.0
- KCNA5 (potassium voltage-gated channel subfamily A member 5): biochemical pActivity 5.3
- KCNB1 (potassium voltage-gated channel subfamily B member 1): biochemical pActivity 5.38

Compound: PD189137
